Organism: Escherichia coli K-12
Source: Gene Ontology annotations
Aspect: biological process
Evidence codes: IEA electronic annotation

Genes annotated directly (1):
- thiH (2-iminoacetate synthase): involved in, IEA

Further genes annotated to more specific terms (63):
- bidA (dethiobiotin synthetase BidA)
- bioA (adenosylmethionine-8-amino-7-oxononanoate aminotransferase)
- bioB (biotin synthase)
- bioC (malonyl-acyl carrier protein methyltransferase)
- bioD (dethiobiotin synthetase)
- bioF (8-amino-7-oxononanoate synthase)
- bioH (pimeloyl-acyl carrier protein methyl ester esterase)
- birA (DNA-binding transcriptional repressor/biotin-)
- btuR (cobinamide/cobalamin adenosyltransferase)
- cobC (putative adenosylcobalamin phosphatase/alpha-ribazole phosphatase)
- cobS (cobalamin 5'-phosphate synthase)
- cobT (nicotinate-nucleotide--dimethylbenzimidazole phosphoribosyltransferase)
- cobU (cobinamide-P guanylyltransferase/cobinamide kinase)
- cof (HMP-PP phosphatase)
- cysG (siroheme synthase)
- dxs (1-deoxy-D-xylulose-5-phosphate synthase)
- epd (D-erythrose-4-phosphate dehydrogenase)
- eutT (putative ethanolamine utilization cobalamin adenosyltransferase)
- fabG (3-oxoacyl-)
- fabI (enoyl-)
- folA (dihydrofolate reductase)
- folC (bifunctional folylpolyglutamate synthetase/dihydrofolate synthetase)
- folM (dihydromonapterin reductase)
- folP (dihydropteroate synthase)
- ilvC (ketol-acid reductoisomerase (NADP(+)))
- iscS (cysteine desulfurase IscS)
- nudB (dihydroneopterin triphosphate diphosphatase)
- pabA (aminodeoxychorismate synthase subunit 2)
- pabB (aminodeoxychorismate synthase subunit 1)
- pabC (aminodeoxychorismate lyase)
- panB (3-methyl-2-oxobutanoate hydroxymethyltransferase)
- panC (pantothenate synthetase)
- panD (aspartate 1-decarboxylase proenzyme)
- panE (2-dehydropantoate 2-reductase)
- panZ (PanD maturation factor)
- pdxA (4-hydroxythreonine-4-phosphate dehydrogenase)
- pdxB (erythronate-4-phosphate dehydrogenase)
- pdxH (pyridoxine/pyridoxamine 5'-phosphate oxidase)
- pdxI (pyridoxal reductase)
- pdxJ (pyridoxine 5'-phosphate synthase)
- pdxK (pyridoxine/pyridoxal/pyridoxamine kinase)
- pdxY (pyridoxal kinase 2)
- purC (phosphoribosylaminoimidazole-succinocarboxamide synthase)
- ribA (GTP cyclohydrolase 2)
- ribB (3,4-dihydroxy-2-butanone-4-phosphate synthase)
- ribC (riboflavin synthase)
- ribD (fused diaminohydroxyphosphoribosylaminopyrimidine deaminase/5-amino-6-(5-phosphoribosylamino)uracil reductase)
- ribE (6,7-dimethyl-8-ribityllumazine synthase)
- ribF (bifunctional riboflavin kinase/FMN adenylyltransferase)
- serC (phosphoserine/phosphohydroxythreonine aminotransferase)
- thiC (phosphomethylpyrimidine synthase)
- thiD (bifunctional hydroxymethylpyrimidine kinase/phosphomethylpyrimidine kinase)
- thiE (thiamine phosphate synthase)
- thiF (sulfur carrier protein ThiS adenylyltransferase)
- thiG (1-deoxy-D-xylulose 5-phosphate:thiol sulfurtransferase)
- thiI (tRNA uridine 4-sulfurtransferase)
- thiK (thiamine kinase)
- thiL (thiamine monophosphate kinase)
- thiM (hydroxyethylthiazole kinase)
- thiS (sulfur carrier protein ThiS)
- ybiA (N-glycosidase YbiA)
- ybjI (5-amino-6-(5-phospho-D-ribitylamino)uracil phosphatase)
- yigB (5-amino-6-(5-phospho-D-ribitylamino)uracil phosphatase)

GO term: water-soluble vitamin biosynthetic process
The chemical reactions and pathways resulting in the formation of any of a diverse group of vitamins that are soluble in water.
Identifier: GO:0042364
Synonyms: water-soluble vitamin anabolism; water-soluble vitamin biosynthesis; water-soluble vitamin formation; water-soluble vitamin synthesis
Parent terms: is a vitamin biosynthetic process
Child terms with annotated genes: biotin biosynthetic process (10); riboflavin biosynthetic process (9); cobalamin biosynthetic process (8); pantothenate biosynthetic process (6); thiamine-containing compound biosynthetic process (15); vitamin B6 biosynthetic process (10); folic acid biosynthetic process (8)
